# PD233090

Organism: Homo sapiens
Source: Probes & Drugs

Targets (13):
- ALDH1A1 (aldehyde dehydrogenase 1 family member A1): biochemical pActivity 4.42
- AMPC: biochemical pActivity 6.4
- FFP: biochemical pActivity 4.8
- HPGD (15-hydroxyprostaglandin dehydrogenase): biochemical pActivity 4.7
- L3MBTL1 (L3MBTL histone methyl-lysine binding protein 1): biochemical pActivity 4.4
- LMNA (lamin A/C): biochemical pActivity 4.5
- MAPT (microtubule associated protein tau): biochemical pActivity 5.0
- NPC1 (NPC intracellular cholesterol transporter 1): biochemical pActivity 5.35
- RAB9A (RAB9A, member RAS oncogene family): biochemical pActivity 5.6
- RORC (RAR related orphan receptor C): biochemical pActivity 4.45
- SMN1 (survival of motor neuron 1, telomeric): biochemical pActivity 4.8
- TIMM23 (translocase of inner mitochondrial membrane 23): biochemical pActivity 4.98
- TP53 (tumor protein p53): biochemical pActivity 4.5
